Phenotype: Recurrent bronchopulmonary infections
Species: Homo sapiens
Database: Human Phenotype Ontology gene annotations
Description: An increased susceptibility to bronchopulmonary infections as manifested by a history of recurrent bronchopulmonary infections.
Identifier: HP:0006538
Synonyms: Recurrent bronchopneumonia
Parent terms: is a Recurrent respiratory infections

Genes with this phenotype in their diseases (17):
- AARS1 (alanyl-tRNA synthetase 1): Trichothiodystrophy (ORPHA:33364, occasional)
- CARS1 (cysteinyl-tRNA synthetase 1): Trichothiodystrophy (ORPHA:33364, occasional)
- CFTR (CF transmembrane conductance regulator): cystic fibrosis (OMIM:219700)
- DBR1 (debranching RNA lariats 1): Trichothiodystrophy (ORPHA:33364, occasional)
- ERCC2 (ERCC excision repair 2, TFIIH core complex helicase subunit): Trichothiodystrophy (ORPHA:33364, occasional)
- ERCC3 (ERCC excision repair 3, TFIIH core complex helicase subunit): Trichothiodystrophy (ORPHA:33364, occasional)
- FCGR2A (Fc gamma receptor IIa): cystic fibrosis (OMIM:219700)
- FOXN1 (forkhead box N1): Nezelof syndrome (OMIM:242700)
- GTF2E2 (general transcription factor IIE subunit 2): Trichothiodystrophy (ORPHA:33364, occasional)
- GTF2H5 (general transcription factor IIH subunit 5): Trichothiodystrophy (ORPHA:33364, occasional)
- LAMTOR2 (late endosomal/lysosomal adaptor, MAPK and MTOR activator 2): primary immunodeficiency syndrome due to p14 deficiency (OMIM:610798); Primary immunodeficiency syndrome due to P14/LAMTOR2 deficiency (ORPHA:90023, very frequent)
- MPLKIP (M-phase specific PLK1 interacting protein): Trichothiodystrophy (ORPHA:33364, occasional)
- RNF113A (ring finger protein 113A): Trichothiodystrophy (ORPHA:33364, occasional)
- TARS1 (threonyl-tRNA synthetase 1): Trichothiodystrophy (ORPHA:33364, occasional)
- TGFB1 (transforming growth factor beta 1): cystic fibrosis (OMIM:219700)
- USB1 (U6 snRNA biogenesis phosphodiesterase 1): poikiloderma with neutropenia (OMIM:604173, 3/3)
- VPS33A (VPS33A core subunit of CORVET and HOPS complexes): mucopolysaccharidosis-plus syndrome (OMIM:617303, 5/5)
